adenylate cyclase-modulating G-protein coupled receptor signaling pathway (GO:0007188)
Drosophila melanogaster, FlyEnrichr library GO Biological Process 2018

Set type: genes annotated to a Gene Ontology biological process

Genes (39):
Ac3 Ac78C AdoR CG12290 CG17760 CG30054 CG43373 CG7497 cta Dh31 Dop1R2 Dop2R DopEcR GABA-B-R1 GABA-B-R2 Galphaf Galphai Galphao Galphaq Galphas Ilp4 Ilp8 Lgr1 Lgr3 Lgr4
MsR1 MsR2 Oct-TyrR Octalpha2R Octbeta1R Octbeta2R Octbeta3R Pdf Pdfr rk rut smo TyrR TyrRII
